microRNA set: phospholipase C-inhibiting G protein-coupled receptor signaling pathway (GO:0030845)
Species: Mus musculus
Database: miEAA, GO Annotations indirect mature

microRNAs (9):
mmu-miR-10a-5p, mmu-miR-10b-5p, mmu-miR-1192, mmu-miR-290a-5p, mmu-miR-292a-5p, mmu-miR-3082-5p, mmu-miR-339-5p, mmu-miR-495-3p, mmu-miR-706
